# positive regulation of adenylate cyclase activity (GO:0045762)

Organism: Mus musculus
Source: miEAA, GO Annotations indirect mature

microRNAs (72):
mmu-let-7b-5p, mmu-miR-103-3p, mmu-miR-106a-5p, mmu-miR-106b-5p, mmu-miR-1187, mmu-miR-1195, mmu-miR-128-3p, mmu-miR-129-5p, mmu-miR-130a-3p, mmu-miR-130b-3p, mmu-miR-133a-3p, mmu-miR-137-3p, mmu-miR-139-5p, mmu-miR-148a-3p, mmu-miR-148b-3p, mmu-miR-149-5p, mmu-miR-152-3p, mmu-miR-153-3p, mmu-miR-15a-5p, mmu-miR-17-5p, mmu-miR-1843b-5p, mmu-miR-1894-3p, mmu-miR-19a-3p, mmu-miR-19b-3p, mmu-miR-20a-5p,
mmu-miR-20b-5p, mmu-miR-223-3p, mmu-miR-24-3p, mmu-miR-291b-3p, mmu-miR-301a-3p, mmu-miR-301b-3p, mmu-miR-3078-5p, mmu-miR-3082-5p, mmu-miR-3089-5p, mmu-miR-3108-5p, mmu-miR-329-3p, mmu-miR-34b-5p, mmu-miR-362-3p, mmu-miR-382-5p, mmu-miR-452-5p, mmu-miR-466a-5p, mmu-miR-466b-5p, mmu-miR-466c-5p, mmu-miR-466d-5p, mmu-miR-466e-5p, mmu-miR-466f-3p, mmu-miR-466i-3p, mmu-miR-466i-5p, mmu-miR-466k, mmu-miR-466l-5p,
mmu-miR-466o-5p, mmu-miR-466p-5p, mmu-miR-466q, mmu-miR-467f, mmu-miR-5101, mmu-miR-511-5p, mmu-miR-5135, mmu-miR-539-5p, mmu-miR-541-5p, mmu-miR-665-3p, mmu-miR-669c-3p, mmu-miR-7018-3p, mmu-miR-7023-3p, mmu-miR-7068-3p, mmu-miR-721, mmu-miR-742-3p, mmu-miR-758-3p, mmu-miR-759, mmu-miR-764-3p, mmu-miR-804, mmu-miR-9-5p, mmu-miR-93-5p
